Ywhaz
Mus musculus, miEAA, NPInter mature

microRNAs (15):
- mmu-miR-181c-5p
- mmu-miR-33-3p
- mmu-miR-221-3p
- mmu-miR-181d-5p
- mmu-miR-7a-1-3p
- mmu-miR-539-3p
- mmu-miR-20a-3p
- mmu-miR-181b-5p
- mmu-miR-181a-5p
- mmu-miR-1928
- mmu-miR-22-3p
- mmu-miR-222-3p
- mmu-miR-544-3p
- mmu-miR-1950
- mmu-miR-129-2-3p
